microRNA set: peptide butyryltransferase activity (GO:0140065)
Species: Homo sapiens
Database: miEAA, GO Annotations indirect mature

microRNAs (55):
hsa-let-7b-5p, hsa-miR-1238-5p, hsa-miR-129-5p, hsa-miR-1296-3p, hsa-miR-1297, hsa-miR-1305, hsa-miR-130b-5p, hsa-miR-140-5p, hsa-miR-149-5p, hsa-miR-150-5p, hsa-miR-181b-5p, hsa-miR-181d-5p, hsa-miR-182-5p, hsa-miR-193b-3p, hsa-miR-194-5p, hsa-miR-200b-3p, hsa-miR-200c-3p, hsa-miR-23b-3p, hsa-miR-25-3p, hsa-miR-26a-5p, hsa-miR-26b-5p, hsa-miR-30a-3p, hsa-miR-30c-5p, hsa-miR-3173-3p, hsa-miR-328-5p,
hsa-miR-374a-5p, hsa-miR-429, hsa-miR-4428, hsa-miR-4433b-3p, hsa-miR-4447, hsa-miR-4465, hsa-miR-4472, hsa-miR-4481, hsa-miR-4745-5p, hsa-miR-4758-5p, hsa-miR-498-5p, hsa-miR-555, hsa-miR-574-3p, hsa-miR-574-5p, hsa-miR-595, hsa-miR-615-3p, hsa-miR-6755-5p, hsa-miR-6795-5p, hsa-miR-6818-5p, hsa-miR-6835-5p, hsa-miR-6841-5p, hsa-miR-6867-5p, hsa-miR-6885-3p, hsa-miR-6885-5p, hsa-miR-6887-5p,
hsa-miR-6891-5p, hsa-miR-7109-5p, hsa-miR-766-3p, hsa-miR-9-5p, hsa-miR-92a-3p
